Organism: Homo sapiens
Source: Harmonizome dataset Pathway Commons Protein-Protein Interactions
Set type: interacting protein
Association: protein-protein associations from low-throughput or high-throughput protein-protein interaction data
Measurement: association by data aggregation

Genes (15):
NR0B2, ATN1, TWSG1, BMP1, BMP4, BMP2, TLL1, NCK1, F2R, BGN, HRG, SMAD3, GRB2, CD36, ABL1

Gene list: CHRD
chordin. This gene encodes a secreted protein that dorsalizes early vertebrate embryonic tissues by binding to ventralizing TGF-beta-like bone morphogenetic proteins and sequestering them in latent complexes. The encoded protein may also have roles in organogenesis and during adulthood. It has been suggested that this gene could be a candidate gene for Cornelia de Lange syndrome. Reduced expression of this gene results in enhanced bone regeneration. Alternative splicing results in multiple transcript variants. Other alternative splice variants have been described but their full length sequence has not been determined. [provided by RefSeq, Jan 2015] (NCBI Entrez Gene Database, 8646)
Link: http://www.ncbi.nlm.nih.gov/gene/8646
